Set: PMC9724253-12920 2022 1407 MOESM1 ESM.pdf-229-ZNF180 ZNF180
Species: Homo sapiens
Database: Enrichr library Rummagene transcription factors
Study: PMC9724253
Set type: gene sets mined from supplementary tables of open-access papers
Resource: https://rummagene.com/

Genes (19):
ZNF683, ZNF518A, ZNF444, ZNF410, ZNF831, ZPBP, ZNHIT3, ZNF746, ZNF512, ZNF319, ZNF385A, ZNF710, ZNF385C, ZNF706, ZNF688, ZNF821, ZNF618, ZSWIM4, ZNF365
